Organism: Saccharomyces cerevisiae S288C
Source: Alliance of Genome Resources disease annotations
Evidence codes: IEA electronic annotation

Associated genes (1):
- RTG3 (Rtg3p): implicated via orthology, IEA based on MITF (Hsa), Mitf (Mmu)

Disease: Tietz syndrome
A syndrome that is characterized by congenital profound bilateral sensorineural hearing loss and generalized albino-like hypopigmentation of skin, eyes and hair that has material basis in mutation in the MITF gene on chromosome 3p13.
Identifier: DOID:0090002
Synonyms: albinism and complete nerve deafness; albinism-deafness of Tietz; hypopigmentation-deafness of Tietz; TADS; Tietz albinism-deafness syndrome
Parent terms: is a oculocutaneous albinism; is a autosomal dominant disease; is a syndrome; is a Deafness
